levamisole
Homo sapiens, Probes & Drugs

Targets (13):
- ADRA2B (adrenoceptor alpha 2B): biochemical pActivity 4.68
- ALPG (alkaline phosphatase, germ cell): inhibitor
- ALPL (alkaline phosphatase, biomineralization associated): inhibitor; biochemical pActivity 4.75; cellular pActivity 4.7
- BLM (BLM RecQ like helicase): biochemical pActivity 7.8
- CHRNA3 (cholinergic receptor nicotinic alpha 3 subunit): agonist
- DRD1 (dopamine receptor D1): cellular pActivity 5.8
- FTL (ferritin light chain): biochemical pActivity 4.5
- IAP: biochemical pActivity 4.69
- KCNH2 (potassium voltage-gated channel subfamily H member 2): biochemical pActivity 4.73
- LEV-1: activator
- UNC-29: activator
- UNC-38: activator
- UNC-63: activator
